microRNA set: Breast cancer (part 2 of 2)
Species: Homo sapiens
Database: miEAA, KEGG mature

microRNAs, continued:
hsa-miR-4717-3p, hsa-miR-4717-5p, hsa-miR-4718, hsa-miR-4719, hsa-miR-4720-3p, hsa-miR-4720-5p, hsa-miR-4721, hsa-miR-4722-3p, hsa-miR-4722-5p, hsa-miR-4723-3p, hsa-miR-4723-5p, hsa-miR-4724-5p, hsa-miR-4725-3p, hsa-miR-4725-5p, hsa-miR-4726-3p, hsa-miR-4726-5p, hsa-miR-4727-5p, hsa-miR-4728-5p, hsa-miR-4729, hsa-miR-4731-3p, hsa-miR-4731-5p, hsa-miR-4732-3p, hsa-miR-4732-5p, hsa-miR-4733-3p, hsa-miR-4733-5p,
hsa-miR-4735-3p, hsa-miR-4735-5p, hsa-miR-4736, hsa-miR-4738-3p, hsa-miR-4739, hsa-miR-4741, hsa-miR-4742-3p, hsa-miR-4743-5p, hsa-miR-4746-3p, hsa-miR-4747-5p, hsa-miR-4748, hsa-miR-4749-3p, hsa-miR-4749-5p, hsa-miR-4750-3p, hsa-miR-4752, hsa-miR-4753-3p, hsa-miR-4753-5p, hsa-miR-4755-3p, hsa-miR-4755-5p, hsa-miR-4756-3p, hsa-miR-4756-5p, hsa-miR-4757-3p, hsa-miR-4758-3p, hsa-miR-4759, hsa-miR-4760-5p,
hsa-miR-4761-3p, hsa-miR-4761-5p, hsa-miR-4762-3p, hsa-miR-4762-5p, hsa-miR-4763-3p, hsa-miR-4764-3p, hsa-miR-4764-5p, hsa-miR-4765, hsa-miR-4768-3p, hsa-miR-4768-5p, hsa-miR-4769-3p, hsa-miR-4769-5p, hsa-miR-4770, hsa-miR-4772-3p, hsa-miR-4773, hsa-miR-4774-5p, hsa-miR-4776-5p, hsa-miR-4778-3p, hsa-miR-4778-5p, hsa-miR-4779, hsa-miR-4781-3p, hsa-miR-4782-5p, hsa-miR-4783-5p, hsa-miR-4784, hsa-miR-4786-5p,
hsa-miR-4789-3p, hsa-miR-4789-5p, hsa-miR-4790-3p, hsa-miR-4790-5p, hsa-miR-4791, hsa-miR-4793-3p, hsa-miR-4793-5p, hsa-miR-4795-3p, hsa-miR-4795-5p, hsa-miR-4796-3p, hsa-miR-4797-3p, hsa-miR-4797-5p, hsa-miR-4799-3p, hsa-miR-4799-5p, hsa-miR-4800-5p, hsa-miR-4801, hsa-miR-4803, hsa-miR-4804-3p, hsa-miR-483-3p, hsa-miR-483-5p, hsa-miR-484, hsa-miR-485-3p, hsa-miR-485-5p, hsa-miR-486-3p, hsa-miR-486-5p,
hsa-miR-487a-3p, hsa-miR-487a-5p, hsa-miR-487b-3p, hsa-miR-487b-5p, hsa-miR-488-5p, hsa-miR-490-3p, hsa-miR-490-5p, hsa-miR-491-3p, hsa-miR-491-5p, hsa-miR-492, hsa-miR-493-3p, hsa-miR-493-5p, hsa-miR-494-3p, hsa-miR-494-5p, hsa-miR-495-3p, hsa-miR-496, hsa-miR-497-5p, hsa-miR-498-5p, hsa-miR-4999-5p, hsa-miR-499a-3p, hsa-miR-499a-5p, hsa-miR-499b-3p, hsa-miR-5000-3p, hsa-miR-5000-5p, hsa-miR-5001-3p,
hsa-miR-5001-5p, hsa-miR-5002-3p, hsa-miR-5003-3p, hsa-miR-5003-5p, hsa-miR-5004-3p, hsa-miR-5006-3p, hsa-miR-5006-5p, hsa-miR-5007-3p, hsa-miR-5007-5p, hsa-miR-5008-5p, hsa-miR-5009-3p, hsa-miR-500a-3p, hsa-miR-500a-5p, hsa-miR-500b-3p, hsa-miR-500b-5p, hsa-miR-501-3p, hsa-miR-501-5p, hsa-miR-5010-3p, hsa-miR-5010-5p, hsa-miR-5011-5p, hsa-miR-502-3p, hsa-miR-502-5p, hsa-miR-503-5p, hsa-miR-504-3p, hsa-miR-504-5p,
hsa-miR-505-3p, hsa-miR-505-5p, hsa-miR-506-3p, hsa-miR-506-5p, hsa-miR-5087, hsa-miR-5088-3p, hsa-miR-5089-3p, hsa-miR-5089-5p, hsa-miR-509-3-5p, hsa-miR-509-5p, hsa-miR-5090, hsa-miR-5091, hsa-miR-5092, hsa-miR-5093, hsa-miR-5094, hsa-miR-5100, hsa-miR-511-3p, hsa-miR-511-5p, hsa-miR-512-3p, hsa-miR-512-5p, hsa-miR-513a-3p, hsa-miR-513a-5p, hsa-miR-513b-3p, hsa-miR-513b-5p, hsa-miR-513c-3p,
hsa-miR-513c-5p, hsa-miR-514a-3p, hsa-miR-514a-5p, hsa-miR-514b-3p, hsa-miR-514b-5p, hsa-miR-515-3p, hsa-miR-515-5p, hsa-miR-516a-3p, hsa-miR-516a-5p, hsa-miR-516b-3p, hsa-miR-516b-5p, hsa-miR-517-5p, hsa-miR-5186, hsa-miR-5187-3p, hsa-miR-5189-3p, hsa-miR-5189-5p, hsa-miR-518a-5p, hsa-miR-518c-3p, hsa-miR-518c-5p, hsa-miR-518d-5p, hsa-miR-518e-5p, hsa-miR-518f-5p, hsa-miR-5190, hsa-miR-5192, hsa-miR-5193,
hsa-miR-5194, hsa-miR-5195-3p, hsa-miR-5196-3p, hsa-miR-5196-5p, hsa-miR-5197-3p, hsa-miR-5197-5p, hsa-miR-519a-3p, hsa-miR-519a-5p, hsa-miR-519b-3p, hsa-miR-519b-5p, hsa-miR-519c-3p, hsa-miR-519c-5p, hsa-miR-519d-3p, hsa-miR-519d-5p, hsa-miR-519e-3p, hsa-miR-519e-5p, hsa-miR-520a-3p, hsa-miR-520a-5p, hsa-miR-520b-3p, hsa-miR-520c-3p, hsa-miR-520c-5p, hsa-miR-520d-3p, hsa-miR-520d-5p, hsa-miR-520e-3p, hsa-miR-520f-5p,
hsa-miR-520g-3p, hsa-miR-520g-5p, hsa-miR-520h, hsa-miR-522-3p, hsa-miR-522-5p, hsa-miR-523-5p, hsa-miR-524-5p, hsa-miR-525-5p, hsa-miR-526a-5p, hsa-miR-526b-3p, hsa-miR-526b-5p, hsa-miR-527, hsa-miR-532-3p, hsa-miR-539-3p, hsa-miR-539-5p, hsa-miR-541-3p, hsa-miR-541-5p, hsa-miR-542-3p, hsa-miR-542-5p, hsa-miR-543, hsa-miR-544a, hsa-miR-544b, hsa-miR-545-3p, hsa-miR-545-5p, hsa-miR-548a-5p,
hsa-miR-548aa, hsa-miR-548ab, hsa-miR-548ac, hsa-miR-548ad-5p, hsa-miR-548ae-3p, hsa-miR-548ae-5p, hsa-miR-548ah-3p, hsa-miR-548ah-5p, hsa-miR-548aj-3p, hsa-miR-548aj-5p, hsa-miR-548ak, hsa-miR-548am-3p, hsa-miR-548am-5p, hsa-miR-548an, hsa-miR-548ap-3p, hsa-miR-548ap-5p, hsa-miR-548aq-3p, hsa-miR-548aq-5p, hsa-miR-548ar-5p, hsa-miR-548as-3p, hsa-miR-548as-5p, hsa-miR-548at-5p, hsa-miR-548au-3p, hsa-miR-548au-5p, hsa-miR-548av-3p,
hsa-miR-548av-5p, hsa-miR-548aw, hsa-miR-548ay-5p, hsa-miR-548az-5p, hsa-miR-548b-3p, hsa-miR-548b-5p, hsa-miR-548bb-3p, hsa-miR-548bb-5p, hsa-miR-548c-3p, hsa-miR-548c-5p, hsa-miR-548d-3p, hsa-miR-548d-5p, hsa-miR-548e-3p, hsa-miR-548e-5p, hsa-miR-548f-5p, hsa-miR-548g-3p, hsa-miR-548g-5p, hsa-miR-548h-3p, hsa-miR-548h-5p, hsa-miR-548i, hsa-miR-548j-3p, hsa-miR-548j-5p, hsa-miR-548k, hsa-miR-548l, hsa-miR-548m,
hsa-miR-548n, hsa-miR-548o-5p, hsa-miR-548p, hsa-miR-548q, hsa-miR-548t-3p, hsa-miR-548t-5p, hsa-miR-548u, hsa-miR-548v, hsa-miR-548w, hsa-miR-548x-3p, hsa-miR-548x-5p, hsa-miR-548y, hsa-miR-548z, hsa-miR-549a-3p, hsa-miR-550a-3-5p, hsa-miR-550a-3p, hsa-miR-550a-5p, hsa-miR-550b-2-5p, hsa-miR-551b-5p, hsa-miR-552-3p, hsa-miR-552-5p, hsa-miR-556-5p, hsa-miR-5571-3p, hsa-miR-5571-5p, hsa-miR-5572,
hsa-miR-5579-3p, hsa-miR-558, hsa-miR-5580-3p, hsa-miR-5581-3p, hsa-miR-5581-5p, hsa-miR-5582-3p, hsa-miR-5582-5p, hsa-miR-5583-3p, hsa-miR-5583-5p, hsa-miR-5584-3p, hsa-miR-5584-5p, hsa-miR-5585-3p, hsa-miR-5586-3p, hsa-miR-5586-5p, hsa-miR-5587-3p, hsa-miR-5587-5p, hsa-miR-5588-3p, hsa-miR-5588-5p, hsa-miR-5589-3p, hsa-miR-5589-5p, hsa-miR-559, hsa-miR-5590-3p, hsa-miR-5590-5p, hsa-miR-5591-3p, hsa-miR-5591-5p,
hsa-miR-561-3p, hsa-miR-561-5p, hsa-miR-562, hsa-miR-563, hsa-miR-564, hsa-miR-567, hsa-miR-5681a, hsa-miR-5681b, hsa-miR-5682, hsa-miR-5683, hsa-miR-5684, hsa-miR-5685, hsa-miR-5688, hsa-miR-569, hsa-miR-5691, hsa-miR-5692a, hsa-miR-5692b, hsa-miR-5692c, hsa-miR-5693, hsa-miR-5695, hsa-miR-5696, hsa-miR-5697, hsa-miR-5698, hsa-miR-5699-3p, hsa-miR-5699-5p,
hsa-miR-570-3p, hsa-miR-5700, hsa-miR-5701, hsa-miR-5702, hsa-miR-5703, hsa-miR-5706, hsa-miR-571, hsa-miR-572, hsa-miR-573, hsa-miR-5739, hsa-miR-574-3p, hsa-miR-574-5p, hsa-miR-576-3p, hsa-miR-576-5p, hsa-miR-577, hsa-miR-578, hsa-miR-5787, hsa-miR-579-3p, hsa-miR-580-3p, hsa-miR-580-5p, hsa-miR-581, hsa-miR-582-3p, hsa-miR-582-5p, hsa-miR-583, hsa-miR-584-5p,
hsa-miR-585-3p, hsa-miR-586, hsa-miR-588, hsa-miR-589-3p, hsa-miR-590-3p, hsa-miR-590-5p, hsa-miR-591, hsa-miR-592, hsa-miR-593-3p, hsa-miR-593-5p, hsa-miR-595, hsa-miR-597-5p, hsa-miR-599, hsa-miR-600, hsa-miR-603, hsa-miR-604, hsa-miR-605-3p, hsa-miR-605-5p, hsa-miR-6069, hsa-miR-607, hsa-miR-6072, hsa-miR-6073, hsa-miR-6074, hsa-miR-6077, hsa-miR-6079,
hsa-miR-608, hsa-miR-6081, hsa-miR-6083, hsa-miR-6084, hsa-miR-6085, hsa-miR-6086, hsa-miR-6088, hsa-miR-6089, hsa-miR-6090, hsa-miR-612, hsa-miR-6124, hsa-miR-6125, hsa-miR-6126, hsa-miR-6127, hsa-miR-6129, hsa-miR-613, hsa-miR-6130, hsa-miR-6132, hsa-miR-6133, hsa-miR-6134, hsa-miR-615-3p, hsa-miR-615-5p, hsa-miR-616-3p, hsa-miR-616-5p, hsa-miR-6165,
hsa-miR-618, hsa-miR-619-3p, hsa-miR-619-5p, hsa-miR-621, hsa-miR-622, hsa-miR-623, hsa-miR-624-3p, hsa-miR-624-5p, hsa-miR-625-3p, hsa-miR-625-5p, hsa-miR-627-3p, hsa-miR-627-5p, hsa-miR-628-3p, hsa-miR-629-3p, hsa-miR-630, hsa-miR-633, hsa-miR-634, hsa-miR-635, hsa-miR-637, hsa-miR-638, hsa-miR-639, hsa-miR-640, hsa-miR-641, hsa-miR-642a-3p, hsa-miR-642a-5p,
hsa-miR-642b-3p, hsa-miR-642b-5p, hsa-miR-644a, hsa-miR-645, hsa-miR-646, hsa-miR-647, hsa-miR-6499-3p, hsa-miR-650, hsa-miR-6500-3p, hsa-miR-6500-5p, hsa-miR-6501-3p, hsa-miR-6501-5p, hsa-miR-6502-3p, hsa-miR-6503-3p, hsa-miR-6503-5p, hsa-miR-6504-3p, hsa-miR-6506-5p, hsa-miR-6507-3p, hsa-miR-6507-5p, hsa-miR-6508-3p, hsa-miR-651-3p, hsa-miR-651-5p, hsa-miR-6511a-5p, hsa-miR-6512-3p, hsa-miR-6512-5p,
hsa-miR-6513-3p, hsa-miR-6513-5p, hsa-miR-6514-3p, hsa-miR-6515-3p, hsa-miR-6515-5p, hsa-miR-6516-3p, hsa-miR-6516-5p, hsa-miR-652-3p, hsa-miR-652-5p, hsa-miR-653-3p, hsa-miR-654-3p, hsa-miR-654-5p, hsa-miR-655-3p, hsa-miR-655-5p, hsa-miR-656-3p, hsa-miR-657, hsa-miR-658, hsa-miR-659-5p, hsa-miR-660-3p, hsa-miR-660-5p, hsa-miR-663a, hsa-miR-664a-3p, hsa-miR-664b-3p, hsa-miR-665, hsa-miR-668-3p,
hsa-miR-668-5p, hsa-miR-670-3p, hsa-miR-670-5p, hsa-miR-671-5p, hsa-miR-6715a-3p, hsa-miR-6715b-3p, hsa-miR-6716-3p, hsa-miR-6716-5p, hsa-miR-6720-5p, hsa-miR-6721-5p, hsa-miR-6722-3p, hsa-miR-6726-3p, hsa-miR-6726-5p, hsa-miR-6727-3p, hsa-miR-6727-5p, hsa-miR-6728-3p, hsa-miR-6728-5p, hsa-miR-6730-3p, hsa-miR-6730-5p, hsa-miR-6731-5p, hsa-miR-6732-3p, hsa-miR-6732-5p, hsa-miR-6733-5p, hsa-miR-6734-3p, hsa-miR-6734-5p,
hsa-miR-6735-3p, hsa-miR-6735-5p, hsa-miR-6736-3p, hsa-miR-6736-5p, hsa-miR-6737-5p, hsa-miR-6738-3p, hsa-miR-6738-5p, hsa-miR-6739-3p, hsa-miR-6739-5p, hsa-miR-6740-5p, hsa-miR-6741-3p, hsa-miR-6742-3p, hsa-miR-6742-5p, hsa-miR-6743-5p, hsa-miR-6745, hsa-miR-6746-5p, hsa-miR-6747-3p, hsa-miR-6747-5p, hsa-miR-6748-3p, hsa-miR-6749-3p, hsa-miR-6749-5p, hsa-miR-675-3p, hsa-miR-675-5p, hsa-miR-6750-5p, hsa-miR-6751-5p,
hsa-miR-6752-3p, hsa-miR-6752-5p, hsa-miR-6753-3p, hsa-miR-6753-5p, hsa-miR-6754-3p, hsa-miR-6754-5p, hsa-miR-6755-5p, hsa-miR-6756-3p, hsa-miR-6756-5p, hsa-miR-6757-3p, hsa-miR-6758-3p, hsa-miR-6758-5p, hsa-miR-6759-5p, hsa-miR-676-5p, hsa-miR-6760-5p, hsa-miR-6761-3p, hsa-miR-6761-5p, hsa-miR-6762-3p, hsa-miR-6763-5p, hsa-miR-6764-3p, hsa-miR-6764-5p, hsa-miR-6765-3p, hsa-miR-6765-5p, hsa-miR-6766-5p, hsa-miR-6768-3p,
hsa-miR-6768-5p, hsa-miR-6769a-5p, hsa-miR-6769b-3p, hsa-miR-6769b-5p, hsa-miR-6770-3p, hsa-miR-6770-5p, hsa-miR-6771-3p, hsa-miR-6771-5p, hsa-miR-6772-3p, hsa-miR-6773-3p, hsa-miR-6774-5p, hsa-miR-6775-5p, hsa-miR-6777-3p, hsa-miR-6778-3p, hsa-miR-6778-5p, hsa-miR-6779-5p, hsa-miR-6780a-3p, hsa-miR-6780a-5p, hsa-miR-6780b-5p, hsa-miR-6781-3p, hsa-miR-6782-3p, hsa-miR-6783-3p, hsa-miR-6783-5p, hsa-miR-6785-3p, hsa-miR-6785-5p,
hsa-miR-6786-3p, hsa-miR-6786-5p, hsa-miR-6787-3p, hsa-miR-6787-5p, hsa-miR-6788-5p, hsa-miR-6789-3p, hsa-miR-6789-5p, hsa-miR-6790-3p, hsa-miR-6790-5p, hsa-miR-6791-3p, hsa-miR-6791-5p, hsa-miR-6792-3p, hsa-miR-6793-3p, hsa-miR-6794-3p, hsa-miR-6794-5p, hsa-miR-6795-5p, hsa-miR-6796-3p, hsa-miR-6796-5p, hsa-miR-6797-5p, hsa-miR-6798-5p, hsa-miR-6799-5p, hsa-miR-6801-5p, hsa-miR-6802-5p, hsa-miR-6803-3p, hsa-miR-6803-5p,
hsa-miR-6804-3p, hsa-miR-6804-5p, hsa-miR-6805-3p, hsa-miR-6805-5p, hsa-miR-6806-5p, hsa-miR-6807-3p, hsa-miR-6807-5p, hsa-miR-6808-3p, hsa-miR-6808-5p, hsa-miR-6809-3p, hsa-miR-6810-5p, hsa-miR-6811-3p, hsa-miR-6812-5p, hsa-miR-6813-5p, hsa-miR-6814-3p, hsa-miR-6815-5p, hsa-miR-6816-3p, hsa-miR-6816-5p, hsa-miR-6817-3p, hsa-miR-6817-5p, hsa-miR-6818-3p, hsa-miR-6818-5p, hsa-miR-6819-3p, hsa-miR-6819-5p, hsa-miR-6821-3p,
hsa-miR-6822-5p, hsa-miR-6824-3p, hsa-miR-6825-5p, hsa-miR-6826-5p, hsa-miR-6827-5p, hsa-miR-6828-3p, hsa-miR-6828-5p, hsa-miR-6829-3p, hsa-miR-6829-5p, hsa-miR-6830-3p, hsa-miR-6830-5p, hsa-miR-6831-5p, hsa-miR-6832-3p, hsa-miR-6832-5p, hsa-miR-6833-3p, hsa-miR-6833-5p, hsa-miR-6834-5p, hsa-miR-6835-3p, hsa-miR-6835-5p, hsa-miR-6836-3p, hsa-miR-6836-5p, hsa-miR-6837-5p, hsa-miR-6838-3p, hsa-miR-6838-5p, hsa-miR-6839-5p,
hsa-miR-6840-3p, hsa-miR-6841-3p, hsa-miR-6841-5p, hsa-miR-6842-3p, hsa-miR-6842-5p, hsa-miR-6843-3p, hsa-miR-6844, hsa-miR-6845-3p, hsa-miR-6846-3p, hsa-miR-6846-5p, hsa-miR-6847-3p, hsa-miR-6847-5p, hsa-miR-6848-3p, hsa-miR-6848-5p, hsa-miR-6849-3p, hsa-miR-6849-5p, hsa-miR-6851-5p, hsa-miR-6852-3p, hsa-miR-6852-5p, hsa-miR-6853-3p, hsa-miR-6853-5p, hsa-miR-6854-3p, hsa-miR-6854-5p, hsa-miR-6855-3p, hsa-miR-6855-5p,
hsa-miR-6856-3p, hsa-miR-6856-5p, hsa-miR-6857-3p, hsa-miR-6857-5p, hsa-miR-6858-3p, hsa-miR-6858-5p, hsa-miR-6859-3p, hsa-miR-6859-5p, hsa-miR-6860, hsa-miR-6861-3p, hsa-miR-6862-5p, hsa-miR-6864-3p, hsa-miR-6865-3p, hsa-miR-6865-5p, hsa-miR-6866-3p, hsa-miR-6866-5p, hsa-miR-6867-3p, hsa-miR-6867-5p, hsa-miR-6868-3p, hsa-miR-6868-5p, hsa-miR-6869-5p, hsa-miR-6870-5p, hsa-miR-6871-3p, hsa-miR-6871-5p, hsa-miR-6872-3p,
hsa-miR-6872-5p, hsa-miR-6873-3p, hsa-miR-6873-5p, hsa-miR-6874-3p, hsa-miR-6874-5p, hsa-miR-6875-3p, hsa-miR-6875-5p, hsa-miR-6877-3p, hsa-miR-6878-3p, hsa-miR-6878-5p, hsa-miR-6879-5p, hsa-miR-6880-3p, hsa-miR-6880-5p, hsa-miR-6881-3p, hsa-miR-6882-3p, hsa-miR-6882-5p, hsa-miR-6883-3p, hsa-miR-6883-5p, hsa-miR-6884-3p, hsa-miR-6884-5p, hsa-miR-6885-3p, hsa-miR-6885-5p, hsa-miR-6886-3p, hsa-miR-6886-5p, hsa-miR-6887-3p,
hsa-miR-6887-5p, hsa-miR-6888-5p, hsa-miR-6889-3p, hsa-miR-6890-3p, hsa-miR-6891-3p, hsa-miR-6891-5p, hsa-miR-6892-3p, hsa-miR-6893-3p, hsa-miR-6893-5p, hsa-miR-6894-5p, hsa-miR-6895-3p, hsa-miR-7-1-3p, hsa-miR-7-2-3p, hsa-miR-7-5p, hsa-miR-708-3p, hsa-miR-708-5p, hsa-miR-7106-5p, hsa-miR-7107-3p, hsa-miR-7107-5p, hsa-miR-7108-5p, hsa-miR-7109-3p, hsa-miR-7109-5p, hsa-miR-711, hsa-miR-7110-3p, hsa-miR-7110-5p,
hsa-miR-7111-3p, hsa-miR-7111-5p, hsa-miR-7112-3p, hsa-miR-7113-3p, hsa-miR-7113-5p, hsa-miR-7114-5p, hsa-miR-7150, hsa-miR-7151-3p, hsa-miR-7151-5p, hsa-miR-7152-5p, hsa-miR-7154-3p, hsa-miR-7154-5p, hsa-miR-7155-3p, hsa-miR-7155-5p, hsa-miR-7156-3p, hsa-miR-7156-5p, hsa-miR-7157-5p, hsa-miR-7158-5p, hsa-miR-7159-5p, hsa-miR-7160-3p, hsa-miR-7160-5p, hsa-miR-7161-3p, hsa-miR-7161-5p, hsa-miR-7162-3p, hsa-miR-7162-5p,
hsa-miR-718, hsa-miR-744-3p, hsa-miR-744-5p, hsa-miR-7515, hsa-miR-758-3p, hsa-miR-758-5p, hsa-miR-759, hsa-miR-760, hsa-miR-761, hsa-miR-762, hsa-miR-764, hsa-miR-765, hsa-miR-766-3p, hsa-miR-766-5p, hsa-miR-767-3p, hsa-miR-767-5p, hsa-miR-769-3p, hsa-miR-769-5p, hsa-miR-770-5p, hsa-miR-7704, hsa-miR-7705, hsa-miR-7706, hsa-miR-7843-5p, hsa-miR-7845-5p, hsa-miR-7847-3p,
hsa-miR-7849-3p, hsa-miR-7850-5p, hsa-miR-7851-3p, hsa-miR-7852-3p, hsa-miR-7853-5p, hsa-miR-7854-3p, hsa-miR-7855-5p, hsa-miR-7856-5p, hsa-miR-7973, hsa-miR-7974, hsa-miR-7977, hsa-miR-7978, hsa-miR-8052, hsa-miR-8054, hsa-miR-8055, hsa-miR-8056, hsa-miR-8059, hsa-miR-8060, hsa-miR-8061, hsa-miR-8062, hsa-miR-8063, hsa-miR-8064, hsa-miR-8065, hsa-miR-8066, hsa-miR-8068,
hsa-miR-8069, hsa-miR-8071, hsa-miR-8073, hsa-miR-8074, hsa-miR-8077, hsa-miR-8078, hsa-miR-8079, hsa-miR-8080, hsa-miR-8081, hsa-miR-8082, hsa-miR-8083, hsa-miR-8084, hsa-miR-8085, hsa-miR-8089, hsa-miR-8485, hsa-miR-873-3p, hsa-miR-873-5p, hsa-miR-874-3p, hsa-miR-875-3p, hsa-miR-875-5p, hsa-miR-876-3p, hsa-miR-877-3p, hsa-miR-877-5p, hsa-miR-885-3p, hsa-miR-885-5p,
hsa-miR-887-5p, hsa-miR-888-3p, hsa-miR-888-5p, hsa-miR-889-3p, hsa-miR-889-5p, hsa-miR-891a-3p, hsa-miR-891b, hsa-miR-892a, hsa-miR-892b, hsa-miR-892c-3p, hsa-miR-892c-5p, hsa-miR-9-3p, hsa-miR-9-5p, hsa-miR-920, hsa-miR-922, hsa-miR-924, hsa-miR-92a-1-5p, hsa-miR-92a-2-5p, hsa-miR-92a-3p, hsa-miR-92b-3p, hsa-miR-92b-5p, hsa-miR-93-3p, hsa-miR-93-5p, hsa-miR-934, hsa-miR-935,
hsa-miR-936, hsa-miR-937-5p, hsa-miR-938, hsa-miR-939-3p, hsa-miR-939-5p, hsa-miR-940, hsa-miR-942-5p, hsa-miR-943, hsa-miR-944, hsa-miR-95-3p, hsa-miR-95-5p, hsa-miR-9500, hsa-miR-96-3p, hsa-miR-96-5p, hsa-miR-98-3p, hsa-miR-98-5p, hsa-miR-99a-5p, hsa-miR-99b-3p, hsa-miR-99b-5p
